GO term: response to 2-O-acetyl-1-O-hexadecyl-sn-glycero-3-phosphocholine
Species: Rattus norvegicus
Database: Gene Ontology annotations
Description: Any process that results in a change in state or activity of a cell or an organism (in terms of movement, secretion, enzyme production, gene expression, etc.) as a result of a 2-O-acetyl-1-O-hexadecyl-sn-glycero-3-phosphocholine stimulus.
Identifier: GO:1904316
Synonyms: response to PAF; response to platelet-activating factor
Parent terms: is a response to lipid; is a response to ether; is a response to organophosphorus; is a response to nitrogen compound
Child terms with annotated genes: cellular response to 2-O-acetyl-1-O-hexadecyl-sn-glycero-3-phosphocholine (1)
Aspect: biological process
Evidence codes: IEP expression pattern

Genes annotated directly (2):
- Icam1 (intercellular adhesion molecule 1): involved in, IEP PMID:20870297
- Ptafr (platelet-activating factor receptor): involved in, IEP PMID:9065783
